# GOBP_DNA_CATABOLIC_PROCESS

Organism: Homo sapiens
Source: MSigDB 2026.2.Hs, GO biological process

DNA catabolic process

Members (30):
- APEX1 (apurinic/apyrimidinic endodeoxyribonuclease 1)
- BAX (BCL2 associated X, apoptosis regulator)
- CASP3 (caspase 3)
- CECR2 (CECR2 histone acetyl-lysine reader)
- CIDEA (cell death inducing DFFA like effector a)
- DFFA (DNA fragmentation factor subunit alpha)
- DFFB (DNA fragmentation factor subunit beta)
- DICER1 (dicer 1, ribonuclease III)
- DNASE1 (deoxyribonuclease 1)
- DNASE1L1 (deoxyribonuclease 1 like 1)
- DNASE1L2 (deoxyribonuclease 1 like 2)
- DNASE1L3 (deoxyribonuclease 1L3)
- DNASE2 (deoxyribonuclease 2, lysosomal)
- DNASE2B (deoxyribonuclease 2 beta)
- ENDOG (endonuclease G)
- EXOG (exo/endonuclease G)
- FBH1 (F-box DNA helicase 1)
- FOXL2 (forkhead box L2)
- IL6 (interleukin 6)
- ISG20 (interferon stimulated exonuclease gene 20)
- MUS81 (MUS81 structure-specific endonuclease subunit)
- NME1 (NME/NM23 nucleoside diphosphate kinase 1)
- NME5 (NME/NM23 family member 5)
- NME7 (NME/NM23 family member 7)
- NME8 (NME/NM23 family member 8)
- REXO4 (RNA exonuclease 4)
- SETMAR (SET and mariner transposase domain methyltransferase)
- TREX1 (three prime repair exonuclease 1)
- TREX2 (three prime repair exonuclease 2)
- VPS54 (VPS54 subunit of GARP complex)

Exact source: GO:0006308
